Organism: Mus musculus
Source: Alliance of Genome Resources curated wild-type expression
Aspect: anatomical structure

Genes expressed here (7):
- Clcn3 (chloride channel, voltage-sensitive 3): (TS22, RNA in situ) PMID:7665160
- Etv1 (ets variant 1): (TS21, immunohistochemistry) PMID:17584746; (TS23, immunohistochemistry) PMID:17584746
- Mirc35hg (microRNA cluster 35, host gene): (TS28, knock-in reporter) PMID:23341629
- Nefm (neurofilament, medium polypeptide): (TS22, immunohistochemistry) PMID:39961470
- Ntrk2 (neurotrophic tyrosine kinase, receptor, type 2): (TS20, RNA in situ) PMID:17584746; (TS19, RNA in situ) PMID:17584746; 1 more
- Ntrk3 (neurotrophic tyrosine kinase, receptor, type 3): (TS23, RNA in situ) PMID:17584746; (TS19, RNA in situ) PMID:17584746; 1 more
- Uchl1 (ubiquitin carboxy-terminal hydrolase L1): (TS22, immunohistochemistry) PMID:39961470

Structure: cervical dorsal root ganglion
Identifier: EMAPA:36676
Parent terms: is a dorsal root ganglion
